Organism: Homo sapiens
Source: Enrichr library Rummagene signatures
Set type: gene sets mined from supplementary tables of open-access papers
Resource: https://rummagene.com/

Labelled down (37):
- NTN4 (netrin 4)
- ELAVL4 (ELAV like RNA binding protein 4)
- HOXA5 (homeobox A5)
- SLC9A6 (solute carrier family 9 member A6)
- CCNJ (cyclin J)
- MIER3 (MIER family member 3)
- IGDCC4 (immunoglobulin superfamily DCC subclass member 4)
- HOXB7 (homeobox B7)
- ZDHHC21 (zDHHC palmitoyltransferase 21)
- RCC2 (regulator of chromosome condensation 2)
- NIPAL1 (NIPA like domain containing 1)
- ANKRD44 (ankyrin repeat domain 44)
- TCF7 (transcription factor 7)
- GATA6 (GATA binding protein 6)
- EPHA3 (EPH receptor A3)
- CCNT2 (cyclin T2)
- TMTC3 (transmembrane O-mannosyltransferase targeting cadherins 3)
- LRIG3 (leucine rich repeats and immunoglobulin like domains 3)
- NUS1 (NUS1 dehydrodolichyl diphosphate synthase subunit)
- PTPRG (protein tyrosine phosphatase receptor type G)
- ARFGEF1 (ARF guanine nucleotide exchange factor 1)
- HOXA9 (homeobox A9)
- KIAA1549 (KIAA1549)
- ZMYND11 (zinc finger MYND-type containing 11)
- DICER1 (dicer 1, ribonuclease III)
- PACRGL (parkin coregulated like)
- LRIG2 (leucine rich repeats and immunoglobulin like domains 2)
- IGF2BP3 (insulin like growth factor 2 mRNA binding protein 3)
- EPC2 (enhancer of polycomb 2)
- CCDC47 (coiled-coil domain containing 47)
- TTLL7 (tubulin tyrosine ligase like 7)
- RICTOR (RPTOR independent companion of MTOR complex 2)
- PBX1 (PBX homeobox 1)
- EEF2K (eukaryotic elongation factor 2 kinase)
- NR2C2 (nuclear receptor subfamily 2 group C member 2)
- ZEB2 (zinc finger E-box binding homeobox 2)
- SH3RF3 (SH3 domain containing ring finger 3)

Gene set: PMC8408228-41598 2021 96870 MOESM5 ESM.xlsx-CPSS2 0 - T2 down-Gene Symbol
Study: PMC8408228
